Organism: Mus musculus (genes given as human orthologs)
Source: Harmonizome dataset MPO Gene-Phenotype Associations
Set type: phenotype
Association: gene-phenotype associations from phenotyping studies of knockout mice
Measurement: association by various assays depending on phenotype

Genes (16):
- SC5D (sterol-C5-desaturase)
- SYTL1 (synaptotagmin like 1)
- NEUROG3 (neurogenin 3)
- RHBDF1 (rhomboid 5 homolog 1)
- ATF4 (activating transcription factor 4)
- TK1 (thymidine kinase 1)
- SEC23B (SEC23 homolog B, COPII component)
- NEUROD1 (neuronal differentiation 1)
- PPT2 (palmitoyl-protein thioesterase 2)
- CFTR (CF transmembrane conductance regulator)
- GNPTAB (N-acetylglucosamine-1-phosphate transferase subunits alpha and beta)
- VAMP8 (vesicle associated membrane protein 8)
- AQP12A (aquaporin 12A)
- BHLHA15 (basic helix-loop-helix family member a15)
- RPH3AL (rabphilin 3A like (without C2 domains))
- SERPINI2 (serpin family I member 2)

Gene set: abnormal pancreatic acinar cell zymogen granule morphology
any structural anomaly of a membrane-bounded, cytoplasmic secretory granule found in pancreatic acinar cells and contains inactive digestive enzyme precursors (Mammalian Phenotype Ontology, MP_0009160)
Link: http://www.informatics.jax.org/searches/Phat.cgi?id=MP:0009160
